Organism: Danio rerio
Source: FishEnrichr library GO Molecular Function 2018
Set type: genes annotated to a Gene Ontology molecular function

Genes (9):
phf8, kdm4aa, kdm7aa, riox1, kdm4b, kdm4ab, kdm7ab, kdm8, kdm4c

Set: histone demethylase activity (H3-K36 specific) (GO:0051864)
